PMC2805044__F1
Homo sapiens, Harmonizome dataset PFOCR Pathway Figure Associations 2023

The Akt/mTOR pathway in tobacco-carcinogen induced lung tumorigenesis (Pathway Figure Optical Character Recognition, )

Study: PMC2805044
Link: https://pfocr.wikipathways.org/figures/PMC2805044__F1.html
Set type: pathway

Genes (7):
BAD, KRAS, PI3, PTEN, RHEB, TSC1, TSC2
